CAPN6 (Homo sapiens): relations recorded in curated interaction databases

CAPN6 interacts with A2M (IntAct) [PMID 17174955]; ACTB (IntAct) [PMID 17174955]; ALPP (IntAct) [PMID 17174955]; APOD (IntAct) [PMID 17174955]; ARL8B (IntAct) [PMID 17174955]; ASAH1 (IntAct) [PMID 17174955]; ATP5F1A (IntAct) [PMID 17174955]; ATP5F1B (IntAct) [PMID 17174955]; ATP6V0D1 (IntAct) [PMID 17174955]; ATP6V1A (IntAct) [PMID 17174955]; ATP6V1B2 (IntAct) [PMID 17174955]; AZU1 (IntAct) [PMID 17174955]; BAZ1A (IntAct/BioGRID) [PMID 28514442, 33961781]; BICD2 (IntAct/BioGRID) [PMID 28514442, 33961781]; CEP162 (IntAct/BioGRID) [PMID 28514442, 33961781]; CHRAC1 (IntAct/BioGRID) [PMID 28514442, 33961781]; CKMT1A (IntAct) [PMID 17174955]; CKMT1B (IntAct) [PMID 17174955]; CTSG (IntAct) [PMID 17174955]; CYP11A1 (IntAct) [PMID 17174955]; CYP19A1 (IntAct) [PMID 17174955]; DDOST (IntAct) [PMID 17174955]; DLST (IntAct) [PMID 17174955]; EZR (IntAct) [PMID 11285285]; FLNA (IntAct/BioGRID) [PMID 28514442, 33961781].
CAPN6 interacts with GAPDH (IntAct) [PMID 17174955]; GBA1 (IntAct) [PMID 17174955]; GLB1 (IntAct) [PMID 17174955]; GLDC (IntAct/BioGRID) [PMID 28514442, 33961781]; GUSB (IntAct) [PMID 17174955]; H1-2 (IntAct/BioGRID) [PMID 30021884]; HECTD1 (IntAct/BioGRID) [PMID 28514442]; HSPA5 (IntAct) [PMID 17174955]; HSPD1 (IntAct) [PMID 17174955]; LRFN4 (IntAct/BioGRID) [PMID 28514442, 33961781]; MAOA (IntAct) [PMID 17174955]; MPO (IntAct) [PMID 17174955]; NCL (IntAct/BioGRID) [PMID 30021884]; NHERF1 (IntAct) [PMID 11285285]; PRTN3 (IntAct) [PMID 17174955]; RFLNB (IntAct/BioGRID) [PMID 28514442, 33961781]; SCARB2 (IntAct) [PMID 17174955]; SLC25A5 (IntAct) [PMID 17174955]; SLC25A6 (IntAct) [PMID 17174955]; STS (IntAct) [PMID 17174955]; SUN1 (IntAct/BioGRID) [PMID 28514442, 33961781]; SYNE1 (BioGRID) [PMID 28514442, 33961781]; SYNE2 (IntAct/BioGRID) [PMID 28514442, 33961781]; TPP1 (IntAct) [PMID 17174955]; UBA6 (IntAct/BioGRID) [PMID 28514442, 33961781].
CAPN6 interacts with VDAC1 (IntAct) [PMID 17174955]; ZBTB14 (IntAct/BioGRID) [PMID 32296183].